Gene list: enhancer binding (GO:0035326)
Species: Caenorhabditis elegans
Database: WormEnrichr library GO Molecular Function GeneRIF
Set type: genes linked to the term through PubMed papers that mention both

Genes (28):
aex-3 apl-1 bed-3 blmp-1 cas-1 cebp-1 cebp-2 daf-16 daf-19 elt-2 elt-6 ets-4 fkh-9 fsn-1 hif-1 lin-26 lin-39 mab-3 max-1 nipi-3 pop-1 rab-3 rpm-1 svh-2 tni-3
vgln-1 vit-2 vps-41
